Organism: Mus musculus
Source: Enrichr library MGI Mammalian Phenotype Level 4 2024
Set type: genes associated with a phenotype
Resource: http://www.informatics.jax.org/

Genes (11):
Atp1a1, Atp1a3, Cckbr, Grk6, Nos1, Nr4a2, Oprm1, Prkar2b, Slc18a2, Slc6a2, Taar1

Set: Enhanced Behavioral Response To Addictive Substance MP:0009749
